mantle zone of CoPV
Mus musculus, Enrichr library Allen Brain Atlas

Set type: genes expressed above or below the brain average in a brain structure
Resource: http://www.brain-map.org/

Up-regulated or higher (301):
Abcc8, Actl7b, Actn2, Adamts16, Adamts3, Adgrv1, Adh4, Adra2b, Adss1, Agrn, Agtrap, Agxt2, Airim, Aldh1a2, Aldoc, Amtn, Ang, Ankrd44, Ankrd55, Apoc4, Arhgap30, Asl, Atp2c1, Atp5mc3, B3gat3,
Baiap3, Bcl10, Bend6, Bmp4, Bnc2, Bpifa3, Btbd16, Btn2a2, C11ORF91, C14ORF180, C16ORF70, C16ORF74, C17ORF98, C1ORF189, C20ORF96, C3ORF67, C4ORF46, C9ORF9, Cachd1, Cacna2d2, Caprin2, Ca3, Cavin4, Ccdc78, Cd209b,
Cd83, Cdc7, Cdh24, Cdhr4, Cel, Cfap65, Chat, Chordc1, Cldnd2, Clec5a, Clgn, Col11a1, Col15a1, Col16a1, Crebl2, Crebzf, CSHL1, Csrp1, Cstf2, Ctps1, Cubn, Cxcl5, Cygb, Cysltr2, Dand5,
Dcp2, Ddx4, Dmbx1, Dmrt1, Dnaaf19, Dnai3, Dnajc27, Doc2a, Drc3, Dsg4, Dync2h1, Ece2, Eddm3b, Efcab7, Eml2, Endod1, Epha8, Ephb1, Esrrb, FAM127C, Fam89a, Fcrl1, Fez2, Ffar3, Fn3k,
Foxj1, Fxyd3, Gad2, Garin1b, Gbp6, Gjc3, Gk, Gmppb, Got1l1, Gpc5, Gpr141, Gpr20, Gpr35, Grap, Grin2d, Grin3a, Gstcd, H2ac15, H2aj, Hcrtr2, Hdac11, Heatr5a, Hes3, Hexim2, Hgsnat,
Hjurp, Hp, Htr2c, Icmt, Igbp1, Il10, Il33, Iqcg, Irf6, Iscu, Kcnk15, KIAA0930, Kif18b, Kif27, Krt8, KRTAP13-2, Krtcap3, Lefty2, Lgsn, Limk1, Lrr1, Lrrcc1, Ltbp3, Lyl1, Lypd6b,
Mab21l1, Mageb5, Map4k2, Marchf3, Mastl, Mboat1, Med1, Mettl15, MGC50722, Micos10, Minpp1, Mkrn1, Atr, Mmp8, Mobp, Mpl, Mtmr2, Musk, Nap1l3, Nell1, Nkrf, Nlrc5, Nol7, Nova1, Npas1,
Nr2e3, Nrg3, Nrip2, Nsmaf, Nsun4, Nt5c2, Odad2, Ogfod1, Opalin, Oprl1, Or11h6, Or1j1, Or2ag1, Or2b11, Or4k5, Osbpl9, Otop3, Otx2, Pax3, Pax6, Pbk, Pdcd1lg2, Pdxk, Phex, Pi15,
Pigl, Pitx2, Plb1, Pld5, Plekhb2, Pnpla6, Podxl2, Pole, Pou4f1, Ppie, Ppm1n, Prdx6, Prss21, Psd4, Pwwp3a, Rab34, Rassf1, Rbm6, Rbpms2, Rcan2, Rdx, Rfx6, Rfx7, Ribc1, Rnaseh2b,
Rpl24, Rpl27a, Rwdd3, Scn3a, Sema3f, Serpinf1, Sfn, Shcbp1, Slc12a2, Slc13a2, Slc17a6, Slc24a4, Slc25a18, Slc30a1, Slc67a1, Slc6a11, Slc8a3, Slco4c1, Snapc2, Spin4, Spink1, St3gal6, Suclg2, Susd5, Taar9,
Tacc3, TAS2R10, Tbc1d22a, Tbkbp1, Tcf7l2, Terf2, Th, Tlr3, Tm2d3, Tm4sf1, Tm4sf20, TMEM110-MUSTN1, Tmem239, Tmem45b, Tmigd1, Tmprss3, Tmx4, Tnc, Trim66, Trpm1, Tspan2, Tst, Ttc16, Ttn, Ttpa,
Tubgcp3, Ube2j1, Ucn, Ugdh, Ugt2a2, Unc5b, Ush2a, Vamp1, Vamp4, Vwa3a, Vwa5b2, Xrcc3, Zbbx, Zbtb11, Zbtb6, Zfp467, Zfp521, Zfp580, Zfyve16, ZNF175, ZNF23, ZNF395, ZNF502, ZNF566, ZNF606,
ZNF726

Down-regulated or lower (300):
Ybx1 Nab2 Ttll8 Thnsl2 Ctdspl Lin54 Manbal Tmem168 Fosl2 Nras Foxl1 Gtf3c4 Snta1 Trim27 Bicc1 Nagk Arhgap10 Zmynd10 Ccdc38 Ap1ar Rpl18a Mob1b Tigd4 Rabgap1l Klhl15
Lhfpl1 Nmt2 Matcap1 C1ORF228 Hfm1 Oas1b Daxx Crtap Hsf2 Stk26 Duoxa1 Cdca7 Isg20l2 Acap3 Myorg UGT2B10 Lrrc63 Tor1a Hps1 Il21r Ajap1 Fgf8 Hand1 Pde6h Cd3e
Kprp Mrgprg Armc8 Nsd1 Cyb5rl Prlhr C1galt1 Retreg1 Stat4 Rpp21 TCTE3 Cpne2 Bid Tal2 Dnajc16 Parp14 Ppfia2 Il6 Tle4 Slc68a1 Txn1 ZNF764 Ddah2 Otol1 Marveld2
Hunk C20ORF194 Chrm4 Unc119b Acvr1c Cdc73 Spaca4 Lmx1a Pcif1 Slc25a35 Rps6kl1 Sgsh Capza3 Ctbs Scn9a Mcrs1 Apoc2 Mier2 Rfc3 Cmpk1 Tssk4 Fut1 Atp1b4 Tekt1 Nhsl1
Gcnt1 Acsl4 Smg5 Tlr8 Rpl7l1 Otulinl Kng1 Tmem117 Lama3 Tsen34 C16ORF86 Phf5a Dhx40 Sema3a Zfp672 Fxyd1 Ern1 Rcbtb2 Ror1 Hbp1 Gpr45 Gm2a Acot9 Spon2 Actbl2
Oas2 Mlec Tns4 Vma22 Derl3 Wdr76 Cntd1 Chmp2b Tmem237 Yap1 Ccdc8 CST9L Auts2 Lars2 Aplf Sdcbp2 Slc3a2 Prkab1 Zfr Sult1c2 Zbtb22 Grhl1 Pcdhac1 Tm2d2 Son
Klf11 ZNF469 Lrrc14 Kctd6 Nuf2 Laptm4b Thyn1 Acadm C9ORF131 Uba7 Bcl7c Fam170b Erlin2 Phf21b Zfc3h1 Tmem132c Cd28 Arid1a Fdxr Slc39a6 Rtl3 Uhrf2 Zdhhc2 Gpr158 Efna5
Pcdhb1 Pak6 Bcorl1 Prkcg Acsm3 Il20rb Zfp148 Bbs1 Pex5 Msh4 ZNF208 Ubxn6 Psmd8 Alg10 Trarg1 Tlx2 Trim24 Larp1 Ctnnd2 P4ha2 MS4A6A Tm7sf2 Zbtb12 Zfand5 Nipsnap3a
Cbl Trim72 Lcp1 Padi1 Wnt3 Usp3 LOC100129924 Arf3 C2ORF68 Nsmce1 Tusc2 Lvrn Esr2 Ccdc122 Hars2 Acer1 Mars2 Vasn Med13l Med23 Zhx3 Cep152 Rps13 Srbd1 Dlx4
Tmem114 Tmtc1 Pcdh8 Rem2 Seh1l Lclat1 Stx2 Btla Ppp1r3g C1ORF74 Ccl2 Dnaja4 Ccdc28b Dhrs7 Nphp4 Pyroxd2 Birc5 Brd3 Nherf4 Mucl3 Plbd1 Mfrp Homer3 Casp3 Rc3h1
Nuak1 Hivep3 Adh7 Lcor Spata16 Stxbp2 Poli Creb3l3 Col20a1 Jmjd8 Ralgps2 Mrps23 Thumpd1 Pax4 Agfg2 Abhd2 Tmem9b Dzip1l Aadacl4 Rnf121 Spry1 Stard13 Romo1 Pibf1 Tbl1x
Mtmr9 Limd1 Zxdc Hmgcl Ccdc59 Lrrc30 Nr2c2ap Rmnd5b Gba2 Cables1 Ptpn1 Furin Sephs2 Fzd9 Mmrn1 Slc17a2 Cyp26b1 Cyp2u1 Adra2a Slc4a11 Pds5b Cdkn2aip Il20ra Casq1 Zfp202
